collagen type IV trimer
Homo sapiens, Gene Ontology annotations

A collagen heterotrimer containing type IV alpha chains; [alpha1(IV)]2alpha2(IV) trimers are commonly observed, although more type IV alpha chains exist and may be present in type IV trimers; type IV collagen triple helices associate to form 3 dimensional nets within basement membranes.

Identifier: GO:0005587
Parent terms: is a network-forming collagen trimer; part of chicken-wire-like collagen network
Aspect: cellular component
Evidence codes: IBA biological aspect of ancestor; IDA direct assay; IEA electronic annotation; IMP mutant phenotype; IPI physical interaction; NAS non-traceable author statement; TAS traceable author statement

Genes annotated directly (6):
- COL4A1 (collagen type IV alpha 1 chain): part of, IPI PMID:12011424; IMP PMID:16107487; IBA; IEA
- COL4A2 (collagen type IV alpha 2 chain): part of, IPI PMID:12011424; TAS PMID:2846280; TAS PMID:3345760; IBA; 1 more
- COL4A3 (collagen type IV alpha 3 chain): part of, IDA PMID:10766752; NAS PMID:29853175; IBA; IEA
- COL4A4 (collagen type IV alpha 4 chain): part of, NAS PMID:29853175; IDA PMID:7523402; IBA; IEA
- COL4A5 (collagen type IV alpha 5 chain): part of, TAS PMID:2349482; NAS PMID:29853175; IBA; IEA
- COL4A6 (collagen type IV alpha 6 chain): part of, NAS PMID:29853175; NAS PMID:8125972; IBA; IEA
